Organism: Homo sapiens
Source: Harmonizome dataset Reactome Pathways
Set type: pathway
Association: protein-pathway associations from curated pathways
Measurement: association by literature curation

Genes (16):
- DPM2 (dolichyl-phosphate mannosyltransferase subunit 2, regulatory)
- PIGA (phosphatidylinositol glycan anchor biosynthesis class A)
- PIGB (phosphatidylinositol glycan anchor biosynthesis class B)
- PIGC (phosphatidylinositol glycan anchor biosynthesis class C)
- PIGF (phosphatidylinositol glycan anchor biosynthesis class F)
- PIGG (phosphatidylinositol glycan anchor biosynthesis class G (EMM blood group))
- PIGH (phosphatidylinositol glycan anchor biosynthesis class H)
- PIGL (phosphatidylinositol glycan anchor biosynthesis class L)
- PIGM (phosphatidylinositol glycan anchor biosynthesis class M)
- PIGN (phosphatidylinositol glycan anchor biosynthesis class N)
- PIGO (phosphatidylinositol glycan anchor biosynthesis class O)
- PIGP (phosphatidylinositol glycan anchor biosynthesis class P)
- PIGQ (phosphatidylinositol glycan anchor biosynthesis class Q)
- PIGV (phosphatidylinositol glycan anchor biosynthesis class V)
- PIGW (phosphatidylinositol glycan anchor biosynthesis class W)
- PIGX (phosphatidylinositol glycan anchor biosynthesis class X)

Gene list: Synthesis of glycosylphosphatidylinositol (GPI)
Link: http://www.reactome.org/PathwayBrowser/#/R-HSA-162710
